hsa-miR-559
Homo sapiens, Harmonizome dataset MiRTarBase microRNA Targets

microRNA 559. microRNAs (miRNAs) are short (20-24 nt) non-coding RNAs that are involved in post-transcriptional regulation of gene expression in multicellular organisms by affecting both the stability and translation of mRNAs. miRNAs are transcribed by RNA polymerase II as part of capped and polyadenylated primary transcripts (pri-miRNAs) that can be either protein-coding or non-coding. The primary transcript is cleaved by the Drosha ribonuclease III enzyme to produce an approximately 70-nt stem-loop precursor miRNA (pre-miRNA), which is further cleaved by the cytoplasmic Dicer ribonuclease to generate the mature miRNA and antisense miRNA star (miRNA*) products. The mature miRNA is incorporated into a RNA-induced silencing complex (RISC), which recognizes target mRNAs through imperfect base pairing with the miRNA and most commonly results in translational inhibition or destabilization of the target mRNA. The RefSeq represents the predicted microRNA stem-loop. [provided by RefSeq, Sep 2009] (NCBI Entrez Gene Database, 693144)

Link: http://mirtarbase.mbc.nctu.edu.tw/php/detail.php?mirtid=MIRT000036
Set type: microRNA
Association: target gene-microRNA associations from low-throughput or high-throughput microRNA targeting studies
Measurement: association by data aggregation

Genes (5):
- ERBB2 (erb-b2 receptor tyrosine kinase 2)
- FXN (frataxin)
- MTA1 (metastasis associated 1)
- MTA2 (metastasis associated 1 family member 2)
- VCL (vinculin)
